Organism: Dictyostelium discoideum
Source: Gene Ontology annotations
Aspect: biological process
Evidence codes: IBA biological aspect of ancestor; IEA electronic annotation

Genes annotated directly (3):
- nola4 (DKCLD domain-containing protein): involved in, IBA
- nola2 (H/ACA RNP complex subunit 2): involved in, IBA; IEA
- nola3 (H/ACA RNP complex subunit 3): involved in, IBA

GO term: snRNA pseudouridine synthesis
The intramolecular conversion of uridine to pseudouridine in an snRNA molecule.
Identifier: GO:0031120
Parent terms: is a pseudouridine synthesis; is a snRNA modification
